polyprenol biosynthetic process
Homo sapiens, Gene Ontology annotations

The chemical reactions and pathways resulting in the formation of polyprenols, prenols with more than 4 isoprenoid residues, which may be all-trans, or a mixture of cis and trans.

Identifier: GO:0016094
Synonyms: polyprenol anabolism; polyprenol biosynthesis; polyprenol formation; polyprenol synthesis
Parent terms: is a isoprenoid biosynthetic process; is a polyprenol metabolic process; is a alcohol biosynthetic process
Aspect: biological process
Evidence codes: IBA biological aspect of ancestor

Genes annotated directly (1):
- DHDDS (dehydrodolichyl diphosphate synthase subunit): involved in, IBA
